Organism: Danio rerio
Source: Alliance of Genome Resources disease annotations
Evidence codes: IEA electronic annotation; TAS traceable author statement

Associated genes (1):
- ap4s1 (adaptor related protein complex 4 subunit sigma 1): implicated, TAS PMID:32216065; TAS (zf3882) PMID:37767851 | implicated via orthology, IEA based on AP4S1 (Hsa)

Disease: hereditary spastic paraplegia 52
A hereditary spastic paraplegia that has material basis in mutation in the AP4S1 gene on chromosome 14q12.
Identifier: DOID:0110804
Synonyms: autosomal recessive spastic paraplegia 52; Cerebral Palsy, Spastic Quadriplegic, 6; CPSQ6; SPG52
Parent terms: is a autosomal recessive disease; is a spastic quadriplegic cerebral palsy; is a hereditary spastic paraplegia
